DG(20:3(8Z,11Z,14Z)/20:5(5Z,8Z,11Z,14Z,17Z)/0:0)
Homo sapiens, Harmonizome dataset HMDB Metabolites of Enzymes

Link: http://www.hmdb.ca/metabolites/HMDB07491
Set type: metabolite
Association: protein-metabolite associations by manual literature curation
Measurement: association by literature curation

Genes (120):
CHN2 LIPF RAPGEF2 CHN1 MOGAT2 DGKB PRKCQ PRKD1 CHPT1 PLCB1 DGAT2L6 ARHGEF2 RASSF1 PDZD8 STAC DGKI CDC42BPB PRKD3 VAV3 MYO9B ARHGAP45 PLCH1 KSR2 SNTG1 PRKCB
PLCH2 PLEKHM3 DGKQ PNLIP CDS1 VAV2 CDIPT PLCE1 PRKCE CIT TRPC6 LIPC PNPLA4 MOGAT1 DGKH CDC42BPG DEF8 LIPG DGKE PLPP3 PCYT1A PNLIPRP3 PLPP2 PLCB3 PNPLA3
MYO9A PLCZ1 DGKA UNC13B LPL RASGRP3 DGKK ARHGAP29 CDS2 AGK TNS2 VAV1 ARHGEF28 UNC13A PRKD2 PRKCA ROCK2 PLCG1 BRAF DGKG RASGRP2 DAGLB RASGRP4 TRPC3 PLCB2
PLEKHM1 DGAT1 PNLIPRP1 RASGRP1 AWAT2 PLCD1 STAC3 RACGAP1 PLCG2 PGS1 CEL PITPNM1 AKAP13 PLEKHM1P1 GMIP DAGLA CDC42BPA TRPC7 PNPLA2 RAF1 AWAT1 SGMS2 PRKCH PRKCG MOGAT3
PNLIPRP2 PRKCD PLPP1 LIPE PLCD3 DGKZ PRKCZ PLCB4 PRKCI STAC2 RASSF5 ARAF SGMS1 KSR1 ROCK1 PLCD4 UNC13C DGAT2 GAL3ST1 DGKD
